Disease: uterine carcinosarcoma
Species: Xenopus laevis
Database: Alliance of Genome Resources disease annotations
Description: A uterine body mixed cancer that has material basis in both endometrial carcinoma and sarcoma.
Identifier: DOID:6171
Synonyms: Carcinosarcoma of uterus; malignant mixed mesodermal (Mullerian) tumor; malignant mixed Mullerian tumor; Malignant mixed Mullerian tumour of uterus; mixed mesodermal (Mullerian) tumor; mixed mullerian sarcoma of uterus
Parent terms: is a uterine body mixed cancer; is a carcinosarcoma
Evidence codes: IEA electronic annotation

Associated genes (2):
- kit.S (KIT proto-oncogene receptor tyrosine kinase S homeolog): marker via orthology, IEA based on KIT (Hsa)
- kit.L (KIT proto-oncogene receptor tyrosine kinase L homeolog): marker via orthology, IEA based on KIT (Hsa)
